GATA6 (GATA binding protein 6)
Homo sapiens, ChEA3 tissue library, osteoblast

Content: genes co-expressed with the factor in samples of this tissue

Co-expressed genes (300):
GCKR CPA4 PLAGL1 ASAP2 SLC1A1 CAPRIN2 DAGLB EMC1 QSOX1 LOXL3 TMEM131 KY PLOD1 PLXNB3 ANKRD37 SPOCK1 ZNF596 PDCD6IP RUSC2 PORCN TMEM87B PGM1 ZNF432 ADAM10 PDIA3
CLSTN1 MNMIP1 ADAM9 NCSTN AC063976.7 P4HA1 SLC35E1 DOK1 CFAP96 NAV1 CACNA2D1 PIGCP1 NIPAL3 GOLGA1 KDM3A LMAN1 LOX LPCAT2 CTBS MXD1 RP11-403F21.4 CHSY1 GSDME MCFD2 MAN1B1
ATP2C1 SYNPO GPR135 RAB2B LMLN FAM168A TTC13 SEMA4F ZDHHC9 FNDC3B FAM171A1 TFRC ZNF841 TRAM2 VLDLR NDFIP2 PLOD2 ZNF337 PLXNA3 CMKLR2 ASB1 ATOSB ZDHHC8BP CDH2 RNF111
RIOK3 ENTPD4 PRSS53 HERC4 DCAF5 OXSR1 SNAPC3 PICALM APLP1 BPNT2 POFUT2 FNDC4 RP4-803A2.2 WSB1 B4GALT4 RP11-474D14.2 MICAL2 ANGPTL6 KIAA0753 PPP2R5B KCTD16 PSMD4P1 TSHZ3 FAM47E-STBD1 ADAMTS6
CTSZ P4HB UAP1 VEGFA F8 USO1 CERCAM GYS1 SNHG28 PGRMC2 NMT2 ERRFI1 ADCY7 ANXA8L1 MICAL3 ZNF404 RP11-61L23.2 P4HA2 HEG1 PRKCA RNF215 ZNF763 ISLR2 DYNLT3 EGLN1
ERLIN2 DPYSL3 PAPSS2 PPP4R1L LOXL2 KCTD11 ITGB1 HHIPL1 A4GNT TCP11L1 BHLHE40 GOLM1 CHST11 SLC38A5 CDC16 AK4 SNX25 NXPH4 NHLH1 MPP3 GLG1 RP11-274B21.2 TUFT1 CLDN12 GOLGA8B
CTAGE6 KLF7 ZG16B PPP1R21 TMEM254 FGF2 FAM234B OTOGL CCDC188 RCOR1 TCAF2P1 HTR5A SLC7A5 ZNF160 HNRNPA1P59 LXN TNS1 HOXA4 HOXC10 SPRED3 JRKL B4GALT1 CLTCL1 ROR1 TNFAIP1
KLC1 FAM156B JADE1 ZNF274 PLEKHG5 AAK1 HRCT1 KDM4B KCNN4 FN1 HK2 DNMBP RP11-48B14.1 GOPC NLRC4 DMTF1 LTBP1 PDK1 DEPTOR NTF4 APBB2 TNFRSF10D SMPD1 FAM219B HOXC6
LMBRD2 OTUD3 PCDHGA12 FAM120B UGGT2 KCNAB1 ENTPD5 GFPT1 WDR44 ERP44 MPRIP INTS6L GARS1 SERPINE1 GIT2 SPRY3 TAX1BP1 USP32P3 PPFIA4 NRBP2 APOLD1 FER1L4 PLAT ADAMTS16 FANK1
SEC61A2 PIEZO1 TEK GALNT7 VIPAS39 CRIM1 HCG4 IFNE CARS1 FST ZNF700 ANXA8 ZFYVE28 SRPK3 KCTD1 NPIPB11 POGLUT1 ANKMY2 GALC RASSF9 KRT15 PIK3CB SEC24A ZNF23 PACS1
GPAT2 COXFA4L2 SKIL BMPER UBA5 LRP12 HOXC4 MIGA1 NPHP3 TIMP3 CASK PTTG1IP DLX3 CALM2P2 BNIP3L MINPP1 ADGRL4 CAMTA2 ITFG1 RPN2 ERLEC1 AC008810.1 AL135745.1 KDM5B DCBLD2
MEF2A MFSD1 SLC2A1 PPP1R13B VIP BNIP3 OR1Q1 IDS ITGAV SUCO KDM4C MGAT5 ACP2 ABI1 VEZT CTB-60B18.22 GPR155 CCDC110 SPAG4 MMP19 DOCK6 SDAD1P1 SMARCD3 SLC16A1 USP7
